# histone H3K27 dimethyltransferase activity

Organism: Canis lupus familiaris
Source: Gene Ontology annotations
Aspect: molecular function
Evidence codes: IEA electronic annotation

Catalysis of the reaction: L-lysyl27-[histone H3] + 2 S-adenosyl-L-methionine = 2 H+ + N6,N6-dimethyl-L-lysyl27-[histone H3] + 2 S-adenosyl-L-homocysteine. This reaction is the successive addition of two methyl groups to the unmethylated lysine residue at position 27 of histone H3, producing histone H3K27me2.

Genes annotated directly (1):
- NSD3 (nuclear receptor binding SET domain protein 3): enables, IEA

Identifier: GO:0140952
Synonyms: histone H3-K27 dimethylase activity; histone H3K27 dimethylase activity; histone H3K27 mono/dimethylase activity; histone lysine N-dimethyltransferase activity (H3-K27 specific)
Parent terms: is a histone H3K27 methyltransferase activity
